Relations of Homo sapiens NOS3 in curated interaction databases, through Pathway Commons

NOS3 interacts with A2M (IntAct/BioGRID) [PMID 21163940]; ACTB (IntAct/DIP/BioGRID) [PMID 17502619]; ACTN2 (IntAct/BioGRID) [PMID 21163940]; ACTN4 (IntAct/BioGRID) [PMID 21163940]; AGTR1 (HPRD) [PMID 10510297]; AKT1 (IntAct/BioGRID/HPRD) [PMID 10376603, 11425855, 11696579, 23397142, 25241761]; AP2B1 (IntAct) [PMID 32814053]; APOE (BioGRID) [PMID 21163940]; APP (BioGRID) [PMID 21163940]; ARFGAP1 (IntAct) [PMID 32814053]; ASB3 (IntAct) [PMID 32814053]; ASIC4 (IntAct) [PMID 32814053]; BDKRB2 (HPRD) [PMID 10681501]; BDNF (HPRD) [PMID 10493752]; C6orf141 (IntAct) [PMID 32814053]; CALM1 (BioGRID) [PMID 9115269, 11397791, 12574113, 19358819, 20705923, 22486744]; CALM2 (IntAct/BioGRID) [PMID 9115269, 11397791, 12574113, 19358819, 20705923, 22486744]; CALM3 (BioGRID) [PMID 9115269, 11397791, 12574113, 19358819, 20705923, 22486744]; CAMK2A (BioGRID) [PMID 11397791]; CAV1 (IntAct/DIP/BioGRID/HPRD) [PMID 8910295, 11425855, 12852865, 17502619]; CDC37 (IntAct/BioGRID) [PMID 21163940]; CEP55 (BioGRID) [PMID 21163940]; COPS3 (IntAct) [PMID 32814053]; CRLF3 (IntAct) [PMID 32814053]; CTNNB1 (IntAct) [PMID 25062958].
NOS3 interacts with DCAF6 (BioGRID) [PMID 36688959]; DDX39A (BioGRID) [PMID 32393512]; DNM1 (IntAct/DIP) [PMID 16432212]; EDNRB (HPRD) [PMID 10510297]; EFEMP1 (IntAct/BioGRID) [PMID 21163940]; EFEMP2 (IntAct/BioGRID) [PMID 21163940]; ELAVL1 (IntAct/BioGRID) [PMID 21163940]; ELAVL3 (IntAct/BioGRID) [PMID 21163940]; ESR1 (IntAct/DIP) [PMID 17921256]; EXOC6 (IntAct/BioGRID) [PMID 21163940]; EXOSC1 (BioGRID) [PMID 21163940]; FANCG (IntAct) [PMID 32814053]; FIS1 (IntAct/BioGRID) [PMID 21163940]; GCDH (IntAct/BioGRID) [PMID 21163940]; GOLGA2 (IntAct/BioGRID) [PMID 25416956, 32296183]; GUCY1B1 (BioGRID) [PMID 12676772]; H3-3A (IntAct/BioGRID) [PMID 21163940]; H3-3B (IntAct/BioGRID) [PMID 21163940]; H3C13 (IntAct) [PMID 32814053]; H3C14 (IntAct) [PMID 32814053]; H3C15 (IntAct) [PMID 32814053]; HBA1 (IntAct/DIP) [PMID 23123858]; HBA2 (IntAct/DIP) [PMID 23123858]; HDAC3 (BioGRID) [PMID 20705923]; HNRNPK (IntAct) [PMID 32814053].
NOS3 interacts with HSP90AA1 (BioGRID/HPRD) [PMID 11425855, 11744239, 11988487, 12124224, 12676772]; HTRA1 (IntAct/BioGRID) [PMID 21163940]; HYAL2 (IntAct) [PMID 32814053]; IKZF3 (IntAct/BioGRID) [PMID 32296183]; IMMT (IntAct/BioGRID) [PMID 21163940]; KANK2 (IntAct/BioGRID) [PMID 21163940]; KEAP1 (BioGRID) [PMID 31491600]; KLHL20 (IntAct) [PMID 32814053]; KRT33B (IntAct) [PMID 32814053]; LGALS9C (IntAct) [PMID 32814053]; MAGEA11 (IntAct/BioGRID) [PMID 25416956]; MAST1 (IntAct/BioGRID) [PMID 21163940]; METTL27 (IntAct) [PMID 32814053]; MICAL2 (IntAct) [PMID 32814053]; MPND (IntAct) [PMID 32814053]; MPRIP (IntAct/BioGRID) [PMID 21163940]; MRTFA (IntAct) [PMID 32814053]; NMT1 (HPRD) [PMID 7512951]; NOSIP (BioGRID/HPRD) [PMID 11149895, 16135813]; NOSTRIN (IntAct/BioGRID/HPRD) [PMID 12446846, 16234328]; NSMF (IntAct) [PMID 32814053]; NVL (IntAct) [PMID 32814053]; PAXIP1 (BioGRID) [PMID 21163940]; PCMTD2 (IntAct) [PMID 32814053]; PCSK7 (IntAct) [PMID 32814053].
NOS3 interacts with PDZK1 (IntAct) [PMID 32814053]; PI4K2A (IntAct/BioGRID) [PMID 21163940]; PIAS1 (IntAct) [PMID 32814053]; PPP1R16A (IntAct) [PMID 32814053]; PPP1R21 (IntAct) [PMID 32814053]; PPP2R5A (HPRD) [PMID 12501214]; PSEN1 (BioGRID) [PMID 21163940]; PSEN2 (BioGRID) [PMID 21163940]; PTPA (BioGRID) [PMID 28760745]; RBM11 (IntAct) [PMID 32814053]; REXO4 (IntAct) [PMID 32814053]; RNF183 (IntAct) [PMID 32814053]; RNF31 (IntAct/BioGRID) [PMID 21163940]; RNF32 (IntAct/BioGRID) [PMID 21163940]; SAMD3 (IntAct) [PMID 32814053]; SIRT1 (IntAct/DIP/BioGRID) [PMID 20479254]; SKIC8 (IntAct) [PMID 32814053]; SP1 (HPRD) [PMID 7541039]; SPATA2L (IntAct) [PMID 32814053]; SPRED1 (IntAct) [PMID 32814053]; SPRED2 (IntAct) [PMID 32814053]; SRC (DIP) [PMID 17921256]; ST13 (IntAct/BioGRID) [PMID 21163940]; SULT4A1 (IntAct) [PMID 32814053]; TECR (BioGRID) [PMID 21163940].
NOS3 interacts with THAP1 (IntAct) [PMID 32814053]; TRIM69 (IntAct) [PMID 32814053]; TXNDC11 (IntAct/BioGRID) [PMID 21163940]; UBQLN3 (IntAct) [PMID 32814053]; UMPS (IntAct/BioGRID) [PMID 21163940]; VSX2 (IntAct) [PMID 32814053]; WWOX (IntAct) [PMID 32814053]; ZNF232 (IntAct) [PMID 32814053].
NOS3 is in a complex with AKT1 (CORUM) [PMID 11425855]; CAV1 (CORUM) [PMID 11425855, 16807357, 17127434]; DAG1 (CORUM) [PMID 17127434]; HSP90AA1 (CORUM) [PMID 11425855]; NOSTRIN (CORUM) [PMID 16807357]; SGCE (CORUM) [PMID 17127434]; UTRN (CORUM) [PMID 17127434].